POGK (pogo transposable element derived with KRAB domain)
Homo sapiens, ChEA3 tissue library, endocrine glands

Content: genes co-expressed with the factor in samples of this tissue

Co-expressed genes (300):
EPRS1, EFR3A, G3BP1, CDC42BPA, MPZL1, MYOF, TPR, MAPKAP1, ADSS2, HDGF, PRKCE, PSMD3, CEMIP2, MTMR1, FAM120A, CYFIP1, DHX9, TMTC4, MCMBP, WAPL, PTPN11, ZBTB38, NBN, ADAR, MYO1E,
MTFR1, NSMAF, PPP4R1, IARS1, DSTNP1, ANAPC1, CHD1L, CTAGE7P, FLII, NCKAP1, APPL1, NIBAN2, DCDC2, ERLN, LAMC1, VCL, VARS1, TMEM250, PTK2, PRDM10, AGPS, COPA, SMC3, TRAM1, OSCAR,
MYO1B, ALCAM, CARM1, ZNF792, TRPV4, ADAM9, NUCKS1, TAF5L, TRNP1, TMX3, CDC42BPB, ZBED4, NARS1, XRCC5, XPOT, NIBAN1, CPNE3, LANCL1, ANKRD27, ZNF41, PKM, PTDSS1, MCIDAS, PLEC, MARS1,
GPR180, RP11-187C18.3, PTPRJ, AZIN1, MAP4, FZD6, SEPTIN2, LARP1, LYPLA1, FLNA, MYO1C, SERTAD4, SCRN1, ZDHHC5, RRAS2, PRKDC, CANT1, AC090094.1, PDCD6IP, CBS, WNT5B, HDLBP, EIF4G2, RNF216, CTDSPL,
LRRC20, MYH9, CTNNA1, PSMD5, AIDA, ACTR2, ASIC1, ALDH18A1, NDST1, ITGB5, IPO7, SNPH, SUPT16H, ENO1, ZDHHC7, SLC38A1, WWC2, SH3KBP1, USP7, SMC1A, BICD2, NUP188, DENND1B, RASA1, CNOT1,
FZD2, UCK2, KTN1, RASA3, ABL1, WDR1, ARHGEF12, MEGF9, PDGFC, DYNC1H1, TMPO, KAAG1, DND1P1, NAGA, MTDH, FAM199X, ECPAS, NEK6, CAD, EIF3B, SCARB2, PKN1, HAVCR1, CAPN2, WDFY1,
ZFP91, LMNB2, RP11-356M20.1, GPR135, NCAPD2, PRRC2B, PRRC2A, TFDP1, POLR2B, ATP11B, UBE3C, NELFB, PCDHB12, POLG, TMEM65, JPT2, PLXNA1, SHC1, ANO10, ZBTB39, HNRNPU, NNMT, PADI3, GALNT14, RP11-195C7.3,
SYNCRIP, EIF3A, ARMC1, PHC2, DESI2, AFG3L2, SUN1, LBR, RCC2, YEATS2, EXT1, PARP4, RBFOX2, TUBB, REXO4, TCEA1, CH17-296N19.1, TCF20, BCAR1, TOP2B, LL0XNC01-240C2.1, ERLIN1, RIPK1, TFAP2A, ACTR8,
MPDZ, MFHAS1, MAPK14, PIGN, FLG, STK24, POLR2M, STT3B, PARD3, CPNE7, CBX5, RP11-49I11.2, EIF3D, SQOR, SMARCA4, NSD2, DNAJC10, FAM20C, PRKCI, NUS1P2, POLA1, PI4KA, GPR39, CUEDC1, RAPGEF1,
DLG1, BPNT2, SEPTIN10, CAPG, IDE, GOLPH3, RP13-644M16.5, ITGA3, FAM81A, PPP1R26, SLC17A3, VAMP7, ZIC2, INTS1, SLC35F3, C12orf75, TBC1D5, ENOX2, SIRPB1, CAMSAP1, RP11-177C12.1, INTS8, RP11-474L23.3, POGLUT3, CRIM1,
AP2B1, PKN3, ARSL, METTL13, ROCK2, PAPPA2, NONO, TRIP12, MANEA, CHST3, ACLY, EIF2S3, CCDC50, ZC3H4, PKHD1, CEBPG, RP11-146E13.5, CUL4B, ZNF598, RAD21, EXOC4, RHOQ, SMG5, GNRHR2P1, POLR3G,
ZFP69B, RFXAP, EIF4B, RP5-862P8.2, ALPK2, REEP3, GTF3C4, NF2, DEK, RP11-564D11.3, MTHFD2, NTN3, ANKS6, PYGL, RP11-381E24.1, LAMB3, EVI2A, COPB2, DNAAF5, SCRIB, AHCTF1, RP1-179N16.3, AC125634.1, HKDC1, SLC71A2
